# Hypospadias (part 1 of 2)

Organism: Homo sapiens
Source: Human Phenotype Ontology gene annotations

Abnormal position of urethral meatus on the ventral penile shaft (underside) characterized by displacement of the urethral meatus from the tip of the glans penis to the ventral surface of the penis, scrotum, or perineum.

Genes with this phenotype in their diseases (386):
- ABL1: congenital heart defects and skeletal malformations syndrome (OMIM:617602, 2/4)
- ACBD6: neurodevelopmental disorder with progressive movement abnormalities (OMIM:620785, 1/45)
- ACTA1: Severe congenital nemaline myopathy (ORPHA:171430, occasional)
- ADA2 (adenosine deaminase 2): Diamond-Blackfan anemia (ORPHA:124, occasional)
- ADAT3: Intellectual disability-strabismus syndrome (ORPHA:363528, occasional)
- AFF4: Cognitive impairment-coarse facies-heart defects-obesity-pulmonary involvement-short stature-skeletal dysplasia syndrome (ORPHA:444077, occasional)
- ALDH3A2: Sjögren-Larsson syndrome (ORPHA:816, very rare)
- ALG12: ALG12-CDG (ORPHA:79324, occasional); ALG12-congenital disorder of glycosylation (OMIM:607143)
- APC2: Sotos syndrome (ORPHA:821, very rare)
- AR: Partial androgen insensitivity syndrome (ORPHA:90797, frequent)
- ARID1A: Coffin-Siris syndrome (ORPHA:1465, occasional)
- ARID1B: Coffin-Siris syndrome 1 (OMIM:135900); Coffin-Siris syndrome (ORPHA:1465, occasional)
- ARID2: Coffin-Siris syndrome (ORPHA:1465, occasional)
- ARVCF: 22q11.2 deletion syndrome (ORPHA:567, occasional)
- ARX: corpus callosum agenesis-abnormal genitalia syndrome (OMIM:300004); Corpus callosum agenesis-abnormal genitalia syndrome (ORPHA:2508, occasional)
- ATP6AP2: congenital disorder of glycosylation, type IIr (OMIM:301045, 2/3)
- ATR: Seckel syndrome 1 (OMIM:210600)
- ATRX: intellectual disability-hypotonic facies syndrome, X-linked, 1 (OMIM:309580); alpha-thalassemia/impaired intellectual development syndrome, X-linked (OMIM:301040)
- B3GLCT: Peters plus syndrome (OMIM:261540); Peters plus syndrome (ORPHA:709, frequent)
- B9D2: Meckel syndrome, type 10 (OMIM:614175, 1/1)
- BBS2: Bardet-Biedl syndrome 2 (OMIM:615981, 1/2)
- BCOR: microphthalmia, syndromic 1 (OMIM:309800); Microphthalmia, Lenz type (ORPHA:568, frequent); microphthalmia, syndromic 2 (OMIM:300166, occasional)
- BICRA: Coffin-Siris syndrome 12 (OMIM:619325, 1/8)
- BRAF: Noonan syndrome with multiple lentigines (ORPHA:500, occasional); Noonan syndrome 1 (OMIM:163950, 1/8)
- BRCA1: Fanconi anemia (ORPHA:84, occasional)
- BRCA2: Nephroblastoma (ORPHA:654, occasional); Fanconi anemia (ORPHA:84, occasional)
- BRD4: Cornelia de Lange syndrome (ORPHA:199, frequent)
- BRIP1: Fanconi anemia (ORPHA:84, occasional)
- BUB1B: mosaic variegated aneuploidy syndrome 1 (OMIM:257300)
- CACHD1: Davis-Wells syndrome (OMIM:621566, 1/1)
- CARS1 (cysteinyl-tRNA synthetase 1): microcephaly, developmental delay, and brittle hair syndrome (OMIM:618891)
- CASZ1: 1p36 deletion syndrome (ORPHA:1606, occasional)
- CCDC22: 3C syndrome (ORPHA:7, occasional)
- CCDC8: 3M syndrome (ORPHA:2616, occasional)
- CDC42: Takenouchi-Kosaki syndrome (OMIM:616737); Takenouchi-Kosaki syndrome (ORPHA:487796, occasional)
- CDC42BPB: Chilton-Okur-Chung neurodevelopmental syndrome (OMIM:619841, 1/12)
- CDC45: Meier-Gorlin syndrome 7 (OMIM:617063, 2/7); Ear-patella-short stature syndrome (ORPHA:2554, occasional)
- CDC6: Ear-patella-short stature syndrome (ORPHA:2554, occasional)
- CDCA7: immunodeficiency-centromeric instability-facial anomalies syndrome 3 (OMIM:616910)
- CDH11: Teebi hypertelorism syndrome 2 (OMIM:619736, 4/8); Elsahy-Waters syndrome (OMIM:211380, 1/1)
- CDKN1C: IMAGe syndrome (ORPHA:85173, very frequent); IMAGe syndrome (OMIM:614732); Silver-Russell syndrome due to a point mutation (ORPHA:397590, frequent)
- CDT1: Ear-patella-short stature syndrome (ORPHA:2554, occasional)
- CEP152: Seckel syndrome 5 (OMIM:613823, 1/5)
- CHRNA3: urinary bladder, atony of (OMIM:191800, 1/3)
- CHRNG: autosomal recessive multiple pterygium syndrome (OMIM:265000)
- CILK1: endocrine-cerebro-osteodysplasia syndrome (OMIM:612651, 1/4)
- COG1: COG1-congenital disorder of glycosylation (OMIM:611209, 1/2)
- COL3A1: Vascular Ehlers-Danlos syndrome (ORPHA:286, occasional)
- COLEC11: 3MC syndrome 2 (OMIM:265050, occasional)
- COMT: 22q11.2 deletion syndrome (ORPHA:567, occasional)
- COX7B: linear skin defects with multiple congenital anomalies 1 (OMIM:309801); Microphthalmia with linear skin defects syndrome (ORPHA:2556, occasional)
- CPLX1: Wolf-Hirschhorn syndrome (ORPHA:280, very frequent); Wolf-Hirschhorn syndrome (OMIM:194190, 50%)
- CREBBP: Rubinstein-Taybi syndrome due to 16p13.3 microdeletion (ORPHA:353281, occasional); Rubinstein-Taybi syndrome due to CREBBP mutations (OMIM:180849, 1/2); Rubinstein-Taybi syndrome due to CREBBP mutations (ORPHA:353277, occasional)
- CSPP1: Joubert syndrome with Jeune asphyxiating thoracic dystrophy (ORPHA:397715, occasional)
- CTBP1: Wolf-Hirschhorn syndrome (ORPHA:280, very frequent); Wolf-Hirschhorn syndrome (OMIM:194190, 50%)
- CTR9: Nephroblastoma (ORPHA:654, occasional)
- CUL4B: intellectual developmental disorder, X-linked, syndromic, Cabezas type (OMIM:300354)
- CUL7: 3M syndrome (ORPHA:2616, occasional); 3M syndrome 1 (OMIM:273750, 10/11)
- CUX1: global developmental delay with or without impaired intellectual development (OMIM:618330, 2/9)
- CYB5A (cytochrome b5 type A): 46,XY difference of sex development due to isolated 17,20-lyase deficiency (ORPHA:90796, very frequent); methemoglobinemia type 4 (OMIM:250790)
- CYP17A1: 46,XY difference of sex development due to isolated 17,20-lyase deficiency (ORPHA:90796, very frequent); Congenital adrenal hyperplasia due to 17-alpha-hydroxylase deficiency (ORPHA:90793, frequent)
- CYP21A2: classic congenital adrenal hyperplasia due to 21-hydroxylase deficiency (OMIM:201910)
- DACT1: Townes-Brocks syndrome 2 (OMIM:617466, 1/3); Townes-Brocks syndrome (ORPHA:857, occasional)
- DCHS1: van Maldergem syndrome 1 (OMIM:601390); Cerebrofacioarticular syndrome (ORPHA:314679, occasional)
- DHCR7: Smith-Lemli-Opitz syndrome (ORPHA:818, frequent); Smith-Lemli-Opitz syndrome (OMIM:270400)
- DHRS3: craniosynostosis-scoliosis syndrome (OMIM:621499, 1/1)
- DHX37: 46,XY partial gonadal dysgenesis (ORPHA:251510, very frequent)
- DIS3L2: Nephroblastoma (ORPHA:654, occasional)
- DKC1: dyskeratosis congenita, X-linked (OMIM:305000)
- DLL3 (delta like canonical Notch ligand 3): Autosomal recessive spondylocostal dysostosis (ORPHA:2311, occasional)
- DNAJC19: 3-methylglutaconic aciduria type 5 (OMIM:610198, 4/11)
- DOT1L: Nil-Deshwar neurodevelopmental syndrome (OMIM:621265, 2/5)
- DPF2 (double PHD fingers 2): Coffin-Siris syndrome (ORPHA:1465, occasional)
- DPP9: hatipoglu immunodeficiency syndrome (OMIM:620331, 1/4)
- DPYSL5: 3C syndrome (ORPHA:7, occasional)
- DVL1: autosomal dominant Robinow syndrome 2 (OMIM:616331, 2/5); Autosomal dominant Robinow syndrome (ORPHA:3107, occasional)
- DVL3: Autosomal dominant Robinow syndrome (ORPHA:3107, occasional)
- DYNC2LI1: Ellis-Van Creveld syndrome (ORPHA:289, frequent)
- DYRK1A: Intellectual disability syndrome due to a DYRK1A point mutation (ORPHA:464311, very rare); DYRK1A-related intellectual disability syndrome due to 21q22.13q22.2 microdeletion (ORPHA:268261, occasional)
- EFNB1: Craniofrontonasal dysplasia (ORPHA:1520, occasional); craniofrontonasal syndrome (OMIM:304110)
- EHMT1: Kleefstra syndrome 1 (OMIM:610253, 1/115)
- EP300: Rubinstein-Taybi syndrome due to EP300 haploinsufficiency (ORPHA:353284, occasional); Rubinstein-Taybi syndrome due to CREBBP mutations (OMIM:180849, 1/2)
- ERCC4: Fanconi anemia (ORPHA:84, occasional)
- ERMARD: 6q terminal deletion syndrome (ORPHA:75857, occasional)
- ESCO2: Roberts-SC phocomelia syndrome (OMIM:268300); Juberg-Hayward syndrome (ORPHA:2319, frequent)
- EVC: Ellis-Van Creveld syndrome (ORPHA:289, frequent); Ellis-van Creveld syndrome (OMIM:225500)
- EVC2: Ellis-Van Creveld syndrome (ORPHA:289, frequent); Ellis-van Creveld syndrome (OMIM:225500)
- FAAP100: Fanconi anemia (ORPHA:84, occasional)
- FANCA: Fanconi anemia (ORPHA:84, occasional)
- FANCB: Fanconi anemia (ORPHA:84, occasional)
- FANCC: Fanconi anemia (ORPHA:84, occasional)
- FANCD2: Fanconi anemia (ORPHA:84, occasional)
- FANCE: Fanconi anemia (ORPHA:84, occasional)
- FANCF: Fanconi anemia (ORPHA:84, occasional)
- FANCG: Fanconi anemia (ORPHA:84, occasional)
- FANCI: Fanconi anemia (ORPHA:84, occasional)
- FANCL: Fanconi anemia (ORPHA:84, occasional)
- FANCM: Fanconi anemia (ORPHA:84, occasional)
- FAT4: Cerebrofacioarticular syndrome (ORPHA:314679, occasional); van Maldergem syndrome 2 (OMIM:615546)
- FBXL4: mitochondrial DNA depletion syndrome 13 (OMIM:615471, 8/44)
- FDFT1: squalene synthase deficiency (OMIM:618156, 1/2)
- FGD1: Aarskog-Scott syndrome, X-linked (OMIM:305400, 1/11)
- FGFR1: osteoglophonic dysplasia (OMIM:166250); Hartsfield-Bixler-Demyer syndrome (OMIM:615465)
- FGFR2: Beare-Stevenson cutis gyrata syndrome (OMIM:123790, 1/1)
- FGFRL1: Wolf-Hirschhorn syndrome (OMIM:194190, 50%)
- FIG4: Yunis-Varon syndrome (OMIM:216340); Yunis-Varon syndrome (ORPHA:3472, frequent)
- FLNA: Otopalatodigital syndrome type 2 (ORPHA:90652, frequent); otopalatodigital syndrome type 2 (OMIM:304120)
- FOCAD: liver disease, severe congenital (OMIM:619991, 1/14)
- FOXC1: Axenfeld-Rieger syndrome (ORPHA:782, occasional)
- FOXF1: alveolar capillary dysplasia with misalignment of pulmonary veins (OMIM:265380, 2/37)
- FRAS1: Fraser syndrome (ORPHA:2052, occasional); Fraser syndrome 1 (OMIM:219000)
- FREM2: Fraser syndrome (ORPHA:2052, occasional)
- FRYL: Pan-Chung-Bellen syndrome (OMIM:621049, 2/2)
- FZD2: Autosomal dominant Robinow syndrome (ORPHA:3107, occasional); autosomal dominant omodysplasia (OMIM:164745)
- GABRD (gamma-aminobutyric acid type A receptor subunit delta): 1p36 deletion syndrome (ORPHA:1606, occasional)
- GATA1: Diamond-Blackfan anemia (ORPHA:124, occasional)
- GATA4 (GATA binding protein 4): 8p23.1 microdeletion syndrome (ORPHA:251071, frequent); 46,XY partial gonadal dysgenesis (ORPHA:251510, very frequent)
- GATAD2B: Severe intellectual disability-poor language-strabismus-grimacing face-long fingers syndrome (ORPHA:363686, occasional)
- GeneID:105259599: Silver-Russell Syndrome 1 (OMIM:180860)
- GFM1: Hepatoencephalopathy due to combined oxidative phosphorylation defect type 1 (ORPHA:137681, occasional)
- GINS3: Meier-Gorlin syndrome 9 (OMIM:621512, 1/2)
- GLI1: Ellis-Van Creveld syndrome (ORPHA:289, frequent)
- GLI3: Pallister-Hall syndrome (ORPHA:672, occasional); Acrocallosal syndrome (ORPHA:36, occasional); Greig cephalopolysyndactyly syndrome (OMIM:175700, occasional); 1 more
- GMNN: Ear-patella-short stature syndrome (ORPHA:2554, occasional)
- GP1BB: 22q11.2 deletion syndrome (ORPHA:567, occasional)
- GPC3: Simpson-Golabi-Behmel syndrome (ORPHA:373, occasional); Nephroblastoma (ORPHA:654, occasional); Simpson-Golabi-Behmel syndrome type 1 (OMIM:312870)
- GPC4: Simpson-Golabi-Behmel syndrome (ORPHA:373, occasional)
- GRB10: Silver-Russell syndrome due to maternal uniparental disomy of chromosome 7 (ORPHA:96182, occasional)
- GRIP1: Fraser syndrome (ORPHA:2052, occasional)
- H19: Nephroblastoma (ORPHA:654, occasional)
- H4C11: Tessadori-van Haaften neurodevelopmental syndrome 2 (OMIM:619759, 1/1)
- HBA1: Alpha-thalassemia-intellectual disability syndrome linked to chromosome 16 (ORPHA:98791, occasional)
- HBA2: Alpha-thalassemia-intellectual disability syndrome linked to chromosome 16 (ORPHA:98791, occasional)
- HCCS: linear skin defects with multiple congenital anomalies 1 (OMIM:309801); Microphthalmia with linear skin defects syndrome (ORPHA:2556, occasional)
- HDAC8: Cornelia de Lange syndrome (ORPHA:199, frequent)
- HEATR3: Diamond-Blackfan anemia (ORPHA:124, occasional)
- HES7: Autosomal recessive spondylocostal dysostosis (ORPHA:2311, occasional)
- HIRA: 22q11.2 deletion syndrome (ORPHA:567, occasional)
- HMGA2: Silver-Russell syndrome due to a point mutation (ORPHA:397590, frequent)
- HNF1B: renal cysts and diabetes syndrome (OMIM:137920); HNF1B-related autosomal dominant tubulointerstitial kidney disease (ORPHA:93111, occasional)
- HNRNPH1: neurodevelopmental disorder with craniofacial dysmorphism and skeletal defects (OMIM:620083, 2/5)
- HOXA13: hand-foot-genital syndrome (OMIM:140000); Hand-foot-genital syndrome (ORPHA:2438, frequent)
- HOXD13: VACTERL/VATER association (ORPHA:887, occasional)
- HSD17B3 (hydroxysteroid 17-beta dehydrogenase 3): 46,XY difference of sex development due to 17-beta-hydroxysteroid dehydrogenase 3 deficiency (ORPHA:752, very frequent)
- HSD3B2 (hydroxy-delta-5-steroid dehydrogenase, 3 beta- and steroid delta-isomerase 2): Congenital adrenal hyperplasia due to 3-beta-hydroxysteroid dehydrogenase deficiency (ORPHA:90791, frequent); congenital adrenal hyperplasia due to 3-beta-hydroxysteroid dehydrogenase deficiency (OMIM:201810)
- HSPG2: 1p36 deletion syndrome (ORPHA:1606, occasional)
- HUWE1: intellectual developmental disorder, X-linked, syndromic, Turner type (OMIM:309590)
- HYLS1: hydrolethalus syndrome 1 (OMIM:236680)
- IGF2: Silver-Russell Syndrome 1 (OMIM:180860); Silver-Russell syndrome due to a point mutation (ORPHA:397590, frequent)
- IKZF2: ICHAD syndrome (OMIM:621234, 1/1)
- JKAMP: neurodevelopmental disorder with seizures and impaired intellectual and language development (OMIM:621533, 1/1)
- JMJD1C (jumonji domain containing 1C): 22q11.2 deletion syndrome (ORPHA:567, occasional)
- KAT5: neurodevelopmental disorder with dysmorphic facies, sleep disturbance, and brain abnormalities (OMIM:619103, 1/2)
- KAT6B: blepharophimosis - intellectual disability syndrome, SBBYS type (OMIM:603736, 4/10)
- KCNAB2: 1p36 deletion syndrome (ORPHA:1606, occasional)
- KDM1A: Palatal anomalies-widely spaced teeth-facial dysmorphism-developmental delay syndrome (ORPHA:477993, occasional)
- KDM3B: Diets-Jongmans syndrome (OMIM:618846, 1/8)
- KDM5B: intellectual developmental disorder, autosomal recessive 65 (OMIM:618109, 1/3)
- KDM6A (lysine demethylase 6A): Kabuki syndrome (ORPHA:2322, occasional)
- KIAA0586: Joubert syndrome with Jeune asphyxiating thoracic dystrophy (ORPHA:397715, occasional)
- KIAA0753: short-rib thoracic dysplasia 21 without polydactyly (OMIM:619479, 1/4)
- KIF7: Acrocallosal syndrome (ORPHA:36, occasional); acrocallosal syndrome (OMIM:200990, 10/18)
- KIFBP: Goldberg-Shprintzen megacolon syndrome (ORPHA:66629, occasional)
- KLF1: congenital dyserythropoietic anemia type IVb (OMIM:620969, 1/1); anemia, congenital dyserythropoietic, type IVa (OMIM:613673, 1/1)
- KLHL40: Severe congenital nemaline myopathy (ORPHA:171430, occasional)
- KLHL41 (kelch like family member 41): Severe congenital nemaline myopathy (ORPHA:171430, occasional)
- KMT2D: Kabuki syndrome (ORPHA:2322, occasional)
- KRAS: Oculoectodermal syndrome (ORPHA:3339, occasional)
- LETM1: Wolf-Hirschhorn syndrome (ORPHA:280, very frequent); Wolf-Hirschhorn syndrome (OMIM:194190, 50%)
- LFNG: Autosomal recessive spondylocostal dysostosis (ORPHA:2311, occasional)
- LMNA: Restrictive dermopathy (ORPHA:1662, occasional)
- LMOD3: Severe congenital nemaline myopathy (ORPHA:171430, occasional)
- LRPPRC: congenital lactic acidosis, Saguenay-Lac-Saint-Jean type (OMIM:220111, 2/10)
- LSM7: leukodystrophy and cerebellar atrophy (OMIM:621191, 1/2)
- LSS: alopecia-intellectual disability syndrome 4 (OMIM:618840, 2/6)
- LUZP1: 1p36 deletion syndrome (ORPHA:1606, occasional)
- MAB21L1: Cerebello-oculo-facio-genital syndrome (ORPHA:495875, frequent)
- MAB21L2: colobomatous microphthalmia-rhizomelic dysplasia syndrome (OMIM:615877, 1/5)
- MAD2L2: Fanconi anemia (ORPHA:84, occasional)
- MAN2B2: Congenital disorder of glycosylation, type 1EE (OMIM:621140, 1/1)
- MAP2K1: Noonan syndrome 1 (OMIM:163950, 1/8)
- MAP3K1: 46,XY sex reversal 6 (OMIM:613762, 4/17); 46,XY partial gonadal dysgenesis (ORPHA:251510, very frequent)
- MAPRE2 (microtubule associated protein RP/EB family member 2): skin creases, congenital symmetric circumferential, 2 (OMIM:616734); Multiple benign circumferential skin creases on limbs (ORPHA:2505, occasional)
- MARK2: autosomal dominant intellectual developmental disorder 76 (OMIM:621285, 2/24)
- MAU2: Cornelia de Lange syndrome (ORPHA:199, frequent)
- MAX: polydactyly-macrocephaly syndrome (OMIM:620712, 1/3)
- MBTPS2: IFAP syndrome 1, with or without BRESHECK syndrome (OMIM:308205, 1/13)
- MCTP2: Distal deletion 15q syndrome (ORPHA:1596, frequent)
- MECP2: Proximal Xq28 duplication syndrome (ORPHA:1762, very frequent); intellectual developmental disorder, X-linked, syndromic, Lubs type (OMIM:300260, 1/7)
- MED12: FG syndrome type 1 (ORPHA:93932, frequent)
- MED12L: Nizon-Isidor syndrome (OMIM:618872, 1/4)
- MED25: congenital cataract-microcephaly-nevus flammeus simplex-severe intellectual disability syndrome (OMIM:616449, 4/4); Basel-Vanagaite-Smirin-Yosef syndrome (ORPHA:464738, frequent)
- MESP2: Autosomal recessive spondylocostal dysostosis (ORPHA:2311, occasional)

Identifier: HP:0000047
Synonyms: Hypospadia
Parent terms: is a Displacement of the urethral meatus
Child terms with annotated genes: Perineal hypospadias (6); Penoscrotal hypospadias (12); Penile hypospadias (17); Scrotal hypospadias (3)
